Organism: Mus musculus
Source: miEAA, miRPathDB GO Biological process mature

microRNAs (7):
mmu-miR-135b-5p, mmu-miR-135a-5p, mmu-miR-23b-3p, mmu-miR-142a-5p, mmu-miR-582-5p, mmu-miR-503-5p, mmu-miR-532-5p

microRNA set: morphogenesis of a branching structure
